# TSSK1B IDG kinase ARCHS4 coexpression

Organism: Homo sapiens
Source: Enrichr library ARCHS4 IDG Coexp
Set type: genes whose expression correlates most with the named gene across public RNA-seq samples
Resource: http://amp.pharm.mssm.edu/archs4

Genes (299):
TBC1D3P2, HSFY2, CATSPERZ, SPATA12, RNF151, NEFHP1, CABYR, RNASEH1P2, ACKR5, PRM1, GOLGA8G, GARIN1A, TBC1D29P, LINC01347, FUNDC2P2, PHF7, ISG20L2, AC004987.9, PROCA1, SPACA4, SPATA31A5, RP11-104H15.12, POTED, PRNT, CST13P,
STPG3, SPZ1, FAM186A, ZSWIM9, RP13-254B10.1, HSFY1P1, SPATA31D5P, GOLGA6L7, SPATC1, CLK2P1, RP11-24M17.5, ODF1, AKAP3, FAM153B, GTSF1L, RP11-244K5.6, OXCT2, RP11-402G3.5, RP11-160C18.2, RP11-527L4.9, IQCF4P, TBATA, NT5DC4, TMCO5B, GOLGA6L5P,
GTF2IP12, DBIL5P, GOLGA6B, HNRNPLP2, KLHL10, GOLGA6D, NT5C1B, SPATA31D4, CH507-42P11.2, TSSK2, SPATA32, SPATA31F1, AC018638.1, GOLGA6L3P, OR7E101P, RP11-404K5.2, GOLGA6L2, SUMO1P1, RP11-457D20.2, NPIPB4, OR2H1, LRRIQ4, SLFNL1, RAB11FIP5, SRRM5,
SPAM1, AGAP13P, C11orf42, SEPTIN4, GARIN6, PRM3, SPATA31C1, RGS22, LRTM3, TMEM31, C10orf62, H1-9P, RNF148, GOLGA2P6, TMPRSS4, TRIM42, MROH5, CBY2, RP11-266L9.3, C16orf82, GGN, SPANXN5, PGK2, GARIN5B, TBC1D3B,
TNP2, CFAP144P1, C22orf46P, SMCP, RP11-798K23.3, LOXHD1, GOLGA8T, CALR3, RP4-816N1.8, SPPL2C, HLA-F, CCNY, RP11-384K6.6, RP11-114H24.2, TEX55, RP11-632K20.6, AP2A1, TRMT5, AKAP1, LRRC74A, FAM187B, CCDC7, RP11-403F21.4, ANTXRL, LMNTD2,
DCAF1, SPATA31E1, TBC1D3G, ACTRT2, PPP1R2C, DUSP21, RP11-91K8.4, RP11-100G15.12, CCDC185, TCP11, MS4A14, GOLGA8O, ACSBG2, SPANXN2, FAM153A, UBQLN3, SORBS3, CABS1, ODF2, RP5-860F19.8, DNAJB8, GARIN4, COX8C, HMGB4, FNDC8,
CIMAP1D, ZDHHC19, TMCO5A, C20orf173, AL356053.1, PRSS37, AXDND1, SPEM1, UBL4B, RGPD3, SLC6A10P, RP11-613H2.1, TBC1D3, SPMIP4, TTLL6, TSPAN16, H1-7, GTF2IP20, U51561.1, SH3GL3, LELP1, PCSK4, TEX38, RP11-1379J22.7, C21orf140,
CCDC196, ETNK2, ACTL7B, CAPZA3, HOMER2P1, TEX56P, PRM2, OR11K1P, ANKRD30BP3, SPATA3, MYH7B, ERICH2, AC109829.1, NUPR2, SPEM2, RP11-486O13.5, TBC1D28, UBQLNL, FBXO39, TPD52L3, C3orf22, MTRNR2L11, LRRC37A11P, GOLGA8F, C16orf78,
CTB-134H23.2, TRIM17, CCDC54, DNAJC4, MORC1, RNF133, CTAGE1, LPIN1, TBC1D26, RP11-526D8.7, UBE2U, ACTL7A, DRICH1, C10orf120, CCDC63, MARCHF10, AL121578.7, MEIOC, HOMER2P2, CYP11B1, RP11-727F15.14, GOLGA6L10, C20orf141, ADAM6, LRRC37A6P,
BOD1L2, CCDC188, FAM238B, RAD21L1, CTA-246H3.8, SOX30, CCDC9, GOLGA6L6, TBC1D3F, CRISP2, GARIN2, GOLGA6C, RNASE11, PRR30, ELOA2, GARIN3, KIF2B, RP11-848G14.5, CLPB, RP11-360D2.1, PRSS58, RP11-578F21.4, RP11-98J23.1, ANKRD53, FSCB,
TEX44, SPANXN1, TXNDC2, PLCZ1, EVX2, CTD-2008P7.6, GOLGA6L22, SPATA31A1, NSUN4, SPATA31C2, TMEM191C, TSKS, CDK11A, C2orf78, EIF4BP8, SPATA31A3, TTLL8, DNAJB7, SPATA18, BPIFA3, SPATA31D3, ZNF513, FAM217A, CPAP, SMKR1,
GOLGA6L17P, TSSK6, TEKT5, RP11-566K19.5, SPATA31F2P, SPATA31D1, GOLGA8K, TNP1, HSPA1L, CCDC187, MROH2B, ZMYND15, AC130709.1, RP11-294C11.11, GIGYF2, CCDC136, AKAP4, RP11-483E23.2, RP11-249L12.1, TPPP2, GARIN1B, ALMS1, TBC1D3P1, TMEM191A
